Organism: Homo sapiens
Source: Orphanet rare diseases and associated genes

Associated genes (5):
- LPAR6 (lysophosphatidic acid receptor 6): disease-causing germline mutation(s), PMID:21426374
- LIPH (lipase H): disease-causing germline mutation(s), PMID:21426374
- KRT25 (keratin 25): disease-causing germline mutation(s), PMID:26160856
- KRT71 (keratin 71): disease-causing germline mutation(s), PMID:22592156
- KRT74 (keratin 74): disease-causing germline mutation(s), PMID:20346438 PMID:21188418

Disease: Woolly hair
A rare congenital skin disease defined as an abnormality of the structure of the scalp hair and characterized by extreme kinkiness of the hair.
Identifier: ORPHA:170
Parent terms: is a Isolated hair shaft abnormality
